Organism: Homo sapiens
Source: Enrichr library Human Gene Atlas
Set type: genes expressed above or below average in a tissue or tissue sample
Resource: http://biogps.org/downloads/

Genes (69):
ARPP19 MPPE1 AIFM3 KCP FXYD2 PDE1B HPCA LOC644417 BCR PENK NCDN HTR2C EFCC1 DRD2 MFSD2A FOXA3 LAMP5 ANO3 PDE10A RIC8B MCTP1 RGS14 HRH3 GNG7 INPP5A
RTN4RL1 PPP1R16B WFDC12 NECAB2 EXOSC9 LZTS1 THRA LOC100287008 GPR6 CDC14B SPRYD3 EVI5L ARPP21 RGS9 LOC124976 SDK1 CPLX1 RHPN1 KLF16 LOC149069 CAMKV RAP1GAP KCNAB1 DGKB GPR88
MYH14 CYP46A1 HKDC1 PPP1R1B PDYN SLAMF9 CPLX2 LARGE1 TAC1 DRD1 ENTPD3 SYNPR GNAL CALB1 COCH LOC100129500 SP6 GAD2 CRACDL

Gene set: Caudatenucleus
